Organism: Schizosaccharomyces pombe
Source: PomBase single-locus phenotype annotations

Genes whose perturbation gives this phenotype (1):
- aco2 (aconitase/ribosomal domain-containing protein): aco2-delta-NLS (partial_amino_acid_deletion, Not assayed or wild type, microscopy) PMID:25724335

Phenotype: increased protein localization to mitochondrion
A cell phenotype observed in the vegetative growth phase of the life cycle in which the localization of a protein to the mitochondrion is increased.
Identifier: FYPO:0004547
Synonyms: increased protein localisation to mitochondrion; increased protein localization to mitochondrion during vegetative growth
Parent terms: is a abnormal protein localization to mitochondrion
